# protein methylesterase activity

Organism: Caenorhabditis elegans
Source: Gene Ontology annotations
Aspect: molecular function
Evidence codes: IBA biological aspect of ancestor; IEA electronic annotation; ISS sequence or structural similarity

Catalysis of the reaction: protein amino acid methyl ester + H2O = protein amino acid + methanol.

Genes annotated directly (1):
- B0464.9 (putative protein phosphatase methylesterase 1): enables, IEA; ISS; IBA

Identifier: GO:0051723
Synonyms: protein carboxylic ester hydrolase activity
Parent terms: is a carboxylic ester hydrolase activity; is a catalytic activity, acting on a protein
